Organism: Escherichia coli K-12
Source: Gene Ontology annotations
Aspect: molecular function
Evidence codes: EXP inferred from experiment; IDA direct assay; IEA electronic annotation; IMP mutant phenotype

Genes annotated directly (2):
- pheA: enables, EXP PMID:4261395; IMP PMID:7030214; IDA PMID:9497350; IEA
- tyrA: enables, IDA PMID:7044424; IEA

GO term: chorismate mutase activity
Catalysis of the reaction: chorismate = prephenate.
Identifier: GO:0004106
Parent terms: is a intramolecular transferase activity
